cardiac conduction system development
Danio rerio, Gene Ontology annotations

The process whose specific outcome is the progression of the cardiac conduction system over time, from its formation to the mature structure. The cardiac conduction system consists of specialized cardiomyocytes that regulate the frequency of heart beat.

Identifier: GO:0003161
Synonyms: cardiac impulse conducting system development; heart conduction system development
Parent terms: is a cardiac muscle tissue development
Child terms with annotated genes: sinoatrial node development (1)
Aspect: biological process
Evidence codes: IMP mutant phenotype

Genes annotated directly (3):
- rnf2 (ring finger protein 2): acts upstream of or within, IMP PMID:34768802
- gja3 (gap junction protein, alpha 3): acts upstream of or within, IMP PMID:20675583
- chrm3a (cholinergic receptor, muscarinic 3a): acts upstream of or within, IMP PMID:31619590

Further genes annotated to more specific terms (1):
isl1a
